# Lateral septal nucleus

Organism: Mus musculus
Source: Enrichr library Allen Brain Atlas
Set type: genes expressed above or below the brain average in a brain structure
Resource: http://www.brain-map.org/

Up-regulated or higher (301):
Kl, Rin1, Rgs20, KIAA1211L, Atp2b4, Col15a1, MGC50722, Unc79, Prlr, Odad2, Drd1, Pde9a, Gpr65, Ulk4, C1qtnf3, Nts, Tfpi2, Ephx2, Fam3b, Bmp2k, Rnasel, Lzts1, Ttll8, ADH1C, Clic4,
Pla2g4f, Col9a3, Zdbf2, Ecel1, Tpo, Styxl2, Slc8a1, Fem1c, Gabrg3, Dtl, Naaa, Dlk2, Ano2, Dek, Folr1, Guf1, Slc37a1, Chn2, Clec5a, Adcy5, Cib1, Nab1, Csn3, Scn5a, Slc10a2,
Whrn, Drd2, Lrit1, Frmpd2, Ncapg2, Gpr6, Ltbp1, Zbtb20, Bhlhb9, Ccl5, Man1a, Psma8, Syt14, Dlx2, Dock10, Eml3, Chmp1b, Gad1, Tpd52l1, Cxcl14, Sst, Cacng8, Rrm2, Col25a1, Gjd4,
Kif18b, Plb1, Pgls, Lratd1, Frzb, Ccdc157, Phactr1, C20ORF96, Scn3a, C1ORF192, Tprkb, Cacna2d2, Musk, Cdh8, Gad2, Strn, Dlx6, Cpne8, Slc22a2, Sulf2, Cacna1e, Ing2, Pgap1, Ttc23l, Nmrk2,
Sh2d6, C2ORF40, Polk, Gal3st2, Dgat2, Oprd1, Mid2, Ttc21a, Smurf2, Slc12a1, Alcam, Sox2, Gnb3, Penk, Pltp, Pde10a, Fut7, Uts2, Wfs1, Sox4, Pkp4, Tbk1, Xpr1, Palmd, Spock3,
Trpc4, Glt6d1, 4933427D14Rik, Arpc5, Ralyl, Rarres2, Plekha7, Map3k1, Zfp521, Adora2a, Dgkb, Il18rap, Cuzd1, Cltrn, Ccnd2, Id4, Cemip2, Aqp8, Reg4, Diaph1, Cacng5, Syt6, Cxcl5, Abcc6, Steap1,
Pcdhb1, Alpl, Kcnj2, Entpd8, Crym, Pdyn, Sp8, Cd274, Gpc3, Dock4, Carf, Glp1r, Thrb, Sowaha, Gdpd2, Mc3r, Lpar5, Myo5b, Lypd1, Iqcg, Csn2, Tiam2, Mapk15, Uhrf2, Mfap3,
Syt4, Col23a1, Edn1, Lrrc36, Magel2, Lmnb1, Necab2, Traip, Gprc5a, C2ORF44, Ric8b, Thbs4, Serinc5, Bcl11b, Stk26, Mzf1, Tmem131l, Fgfbp1, Or6s1, Prc1, Prkcd, Chst10, ZNF502, Tnfsf15, STRA13,
Sh2d5, Ripor2, Tspan15, Rerg, C11ORF91, C1ORF115, Dynlrb2, Pex7, Phactr2, Foxj1, Spata13, Vwde, Matn2, Zdhhc7, Nr0b2, Zic1, Gnal, Ascl1, Cysltr2, Mfge8, Gfra1, Ltk, Rhpn1, Idh2, Tcf12,
Zic5, Hoxb8, Nxph2, Rgs9, Htr1a, Gnai1, Dnali1, Gabpa, Postn, Rgs2, Myo10, Trhde, Pus3, Ezr, Prkca, Pnoc, Saxo4, C2ORF61, Efs, Spata18, Dlx1, Slc32a1, Ak7, Gprin3, Dgkg,
Grtp1, Slc35f4, Vwa3a, Abca9, Cotl1, Srd5a2, Rasd2, Mnx1, Hunk, Eri1, Ivns1abp, Gpr88, Mesp1, Zdhhc11, Serpine2, Grk5, Crhr2, Ripor3, F5, Plcb1, Trp53, Ets2, Galnt13, Kcnab1, Zic2,
Apold1, C11ORF96, Sema5a, Msrb3, Kcng3, Rbbp6, Tifa, Hydin, Cdhr4, Gdpd4, Npas2, Rarb, Gldc, Spg21, Ptpdc1, Kcnip2, Ano1, Aspm, S1pr1, Scgb3a2, Arhgap25, Cpne5, Eno4, H2ac4, Slc35f1,
Tm4sf20

Down-regulated or lower (300):
Hmox2, C3ORF38, Nr1i3, Zbp1, Galnt11, Parp16, Slc35h1, Ankrd33, Cct8, Hdhd2, Stat1, Nsun5, Utp11, Gps2, Scel, Crybb2, Dnlz, Gng3, Ppp4r1, Rassf5, Terf2ip, Ankrd9, Mgarp, Mettl6, Obscn,
Pfdn2, Arl4c, Prpf8, Paqr7, Ggct, Plk1, Fzd9, Bfar, Tfb1m, Rara, Zcchc2, Adgrg3, Ciao1, Ttbk1, Dexi, Nudt9, Adpgk, Mul1, Mastl, Ubr4, Plscr3, Marchf2, Uba3, Tsen2, ZNF764,
Deptor, Rabep2, Epm2a, Slco4a1, Mafg, Slc9a8, Lig3, Dus1l, Rigi, Pctp, Sdhd, Cdkn2d, Ppcs, Zzef1, Glrx5, Lman2, Gcgr, Ddx56, Rbm8a, Pole3, Ccdc127, Hps6, Carmil2, Fam168b, Asb13,
Atmin, Romo1, Inpp5e, C1ORF233, Arhgap24, Lrwd1, Usp32, Tbxas1, Moap1, Dram2, Sdsl, C8ORF33, Sall2, Poglut1, Rbks, C2ORF42, Ddi2, Rtn2, Rsrc1, Wnt1, C9ORF156, Hgsnat, Ido1, Zkscan6, Ciapin1,
Sox21, Mrps35, Csk, C1ORF159, Gas2, Pno1, Prr5l, Nmur1, Ccr7, Glis2, Arl6ip4, Stoml2, C1ORF116, Klc2, Vwc2, Tcerg1, Tgfb3, Spire2, Ikbkb, Hlcs, Ap4b1, Pir, Nfkbie, Aars1, Erbb2,
Znhit6, Pcdhb16, Denr, Zfp106, L2hgdh, Nxph4, Marchf8, Lypla2, Lrrc49, Tmem134, Kcnc4, Irf9, Snap91, Lamtor2, Siglece, Zfp202, Gcsh, Pakap, Cables2, Sack1h, Fbxo2, Gpr157, Rab9b, Rps6ka6, Tas2r139,
Nit2, Dlx5, Aaas, Crybb1, Rabgef1, Adamtsl2, Ttc33, Mapk9, Rbm38, Pklr, Allc, Cbr1, Hes3, Sirt3, Csnk1g2, Ttc4, Mrpl51, Gbf1, Mypn, Rrp12, Lig1, Tmem184c, Fads3, Rnf170, Yars1,
Frmpd1, Ide, Sec11c, Cdk2ap1, Ccdc102a, Flt3, Sec24b, Lysmd2, Blmh, Usp8, Kif3c, Pars2, Fat1, Smyd2, Mmaa, Ccdc82, Trip4, Dcdc2a, Guca1b, Dgcr2, Sstr3, Scx, Fasn, Hps3, Smcr8,
Cited1, Ccdc8, Tmem147, Rap1gap2, ZNF358, Gal3st4, Nop53, Bcat2, Gle1, Prmt7, Ghsr, Vps18, Pdk3, Efhd2, Polrmt, Alkbh2, Zfhx4, Rnd1, Cant1, Eral1, Mob2, Apba1, Spryd4, Samm50, Prrg2,
Nkrf, Fam199x, Mtf1, Ei24, Mrps18b, Vars2, Clasp1, Ankib1, Arhgdig, EIF2S3, Lrrn4cl, Vamp1, Ap1m1, Cpne1, Csrnp1, Adgrg2, Bcl7b, Kif7, Aen, Klc4, Abhd11, Ltbp3, Sgpp2, Kif26b, Dffa,
Eif2b3, Sord, Mrps27, Gfi1b, Numa1, Fgd3, Foxj3, Hnf1b, Snrk, Dqx1, Pnpla7, Ccdc22, Yeats2, Haus8, Cavin2, Slbp, Dennd4b, Sh2d3c, Zfp512, Edf1, Snf8, M6pr, Alkbh5, Ndufb3, Fam89b,
ZNF383, Mrpl39, Tnfrsf12a, Idi1, Tbc1d10b, Cytl1, KIAA0895, Pam16, Ubash3b, Myo1c, Dpf2, Tmprss4, Sdr39u1, Bend6, Tmem97, Slc25a33, Hax1, Ttll7, Timm8a1, Txndc15, Slc35e3, Kcnn1, Stxbp1, Agap3, Ubxn8
